Organism: Homo sapiens
Source: MSigDB 2026.2.Hs, KEGG legacy pathways

Members (113):
PPP2R5C, STAG3, CPEB1, RPS6KA2, AURKA, PLK1, ADCY5, CALML6, ADCY1, ANAPC1, PPP2R5E, ADCY6, YWHAB, PPP3R2, ITPR3, CCNB1, ANAPC7, IGF1, SPDYC, CALM1, PGR, PPP2CB, RPS6KA3, CCNB2, PPP1CB,
REC8, PLCZ1, CDC23, ITPR2, SMC3, PRKACG, IGF1R, CDC20, MAPK3, PKMYT1, CDK1, ITPR1, MAPK12, CALML3, CDC26, CUL1, ADCY8, ADCY4, SKP1, RPS6KA1, FBXO5, CAMK2D, CALML5, YWHAZ, PRKACB,
FBXO43, AR, ANAPC13, CDK2, YWHAE, RPS6KA6, ADCY3, RBX1, PPP2R1A, CDC16, ADCY2, MAP2K1, MAPK1, PRKX, YWHAQ, ANAPC2, PPP2R5B, PRKACA, SLK, YWHAH, BTRC, PPP2R5A, SPDYA, MOS, CDC25C,
PPP2R1B, CAMK2B, CALM2, PPP3CC, YWHAG, PTTG2, CHP1, CCNE1, ESPL1, ADCY9, ANAPC10, SKP1P2, PPP2CA, CAMK2G, PPP3CA, CAMK2A, CHP2, SGO1, INS, PPP2R5D, PPP1CA, PPP3CB, BUB1, MAD2L2, PPP1CC,
SMC1B, ANAPC5, FBXW11, MAD2L1, CDC27, PTTG1, CALM3, ADCY7, SMC1A, CCNE2, ANAPC11, PPP3R1, ANAPC4

Gene list: KEGG_OOCYTE_MEIOSIS
Oocyte meiosis. During meiosis, a single round of DNA replication is followed by two rounds of chromosome segregation, called meiosis I and meiosis II. At meiosis I, homologous chromosomes recombine and then segregate to opposite poles, while the sister chromatids segregate from each other at meoisis II. In vertebrates, immature oocytes are arrested at the PI (prophase of meiosis I). The resumption of meiosis is stimulated by progesterone, which carries the oocyte through two consecutive M-phases (MI and MII) to a second arrest at MII. The key activity driving meiotic progression is the MPF (maturation-promoting factor), a heterodimer of CDC2 (cell division cycle 2 kinase) and cyclin B. In PI-arrested oocytes, MPF is initially inactive and is activated by the dual-specificity CDC25C phosphatase as the result of new synthesis of Mos induced by progesterone. MPF activation mediates the transition from the PI arrest to MI. The subsequent decrease in MPF levels, required to exit from MI into interkinesis, is induced by a negative feedback loop, where CDC2 brings about the activation of the APC (anaphase-promoting complex), which mediates destruction of cyclin B. Re-activation of MPF for MII requires re-accumulation of high levels of cyclin B as well as the inactivation of the APC by newly synthesized Emi2 and other components of the CSF (cytostatic factor), such as cyclin E or high levels of Mos. CSF antagonizes the ubiquitin ligase activity of the APC, preventing cyclin B destruction and meiotic exit until fertilization occurs. Fertilization triggers a transient increase in cytosolic free Ca2+, which leads to CSF inactivation and cyclin B destruction through the APC. Then eggs are released from MII into the first embryonic cell cycle.
Exact source: hsa04114
